microRNA set: GO0016202 regulation of striated muscle tissue development
Species: Homo sapiens
Database: miEAA, miRWalk GO mature

microRNAs (27):
hsa-let-7b-5p, hsa-miR-1-3p, hsa-miR-122-5p, hsa-miR-1226-3p, hsa-miR-124-3p, hsa-miR-130b-5p, hsa-miR-155-5p, hsa-miR-16-5p, hsa-miR-17-5p, hsa-miR-18a-5p, hsa-miR-192-5p, hsa-miR-193b-3p, hsa-miR-200a-3p, hsa-miR-20a-3p, hsa-miR-21-5p, hsa-miR-215-5p, hsa-miR-24-3p, hsa-miR-331-3p, hsa-miR-335-5p, hsa-miR-34a-5p, hsa-miR-373-3p, hsa-miR-375-3p, hsa-miR-503-5p, hsa-miR-633, hsa-miR-744-5p,
hsa-miR-877-5p, hsa-miR-93-3p
